# histone H3-K79 methylation (GO:0034729)

Organism: Homo sapiens
Source: miEAA, GO Annotations indirect mature

microRNAs (46):
hsa-let-7c-5p hsa-miR-1203 hsa-miR-1208 hsa-miR-1227-5p hsa-miR-1249-5p hsa-miR-128-1-5p hsa-miR-128-2-5p hsa-miR-2113 hsa-miR-29a-3p hsa-miR-29b-3p hsa-miR-29c-3p hsa-miR-329-5p hsa-miR-3663-3p hsa-miR-412-3p hsa-miR-4443 hsa-miR-4447 hsa-miR-4472 hsa-miR-452-5p hsa-miR-4676-3p hsa-miR-4781-3p hsa-miR-485-5p hsa-miR-5010-3p hsa-miR-512-5p hsa-miR-541-5p hsa-miR-5585-3p
hsa-miR-5690 hsa-miR-5692a hsa-miR-589-3p hsa-miR-6515-5p hsa-miR-6751-5p hsa-miR-6752-5p hsa-miR-6756-5p hsa-miR-6762-5p hsa-miR-6766-5p hsa-miR-6787-3p hsa-miR-6797-5p hsa-miR-6803-5p hsa-miR-6804-5p hsa-miR-6835-5p hsa-miR-6842-5p hsa-miR-6845-5p hsa-miR-7110-5p hsa-miR-767-5p hsa-miR-892c-3p hsa-miR-92a-2-5p hsa-miR-92a-3p
